Organism: Mus musculus
Source: miEAA, NPInter mature

microRNAs (12):
mmu-miR-15a-3p, mmu-miR-1966-5p, mmu-miR-382-3p, mmu-miR-423-3p, mmu-miR-665-3p, mmu-miR-673-3p, mmu-miR-676-3p, mmu-miR-694, mmu-miR-710, mmu-miR-875-3p, mmu-miR-883a-3p, mmu-miR-883b-3p

microRNA set: Rarb
